# PMC5731705-pone.0189664.s004.xlsx-DN Vs Null-GO 0031012

Organism: Homo sapiens
Source: Enrichr library Rummagene signatures
Set type: gene sets mined from supplementary tables of open-access papers
Resource: https://rummagene.com/

Labelled down (47):
ABI3BP, ADAMTS1, ADAMTS5, AGRN, ANGPTL4, APOE, BGN, CCBE1, CCN5, CLEC3B, CLU, COL15A1, COL4A1, COL4A2, COL5A3, COL7A1, COL8A2, COMP, DPT, EGFL7, ELN, F3, GPC4, HSPB1, IGFBP7,
LAMA2, LAMB3, LUM, MFAP5, MFGE8, MMP11, MMP12, NTN4, OLFML2A, PTN, RARRES2, RPS18, SFRP1, SFRP2, SLC25A5, SPON1, TFPI2, TGM2, THBS4, TNXA, TNXB, WNT2

Study: PMC5731705
